GO term: biomineral tissue development
Species: Macaca mulatta
Database: Gene Ontology annotations
Description: Formation of hard tissues that consist mainly of inorganic compounds, and also contain a small amounts of organic matrices that are believed to play important roles in their formation.
Identifier: GO:0031214
Parent terms: is a tissue development; part of animal organ development
Child terms with annotated genes: bone mineralization (20); tooth mineralization (7); otolith mineralization (3)
Aspect: biological process
Evidence codes: IBA biological aspect of ancestor; IEA electronic annotation

Genes annotated directly (4):
- NT5E (5'-nucleotidase ecto): involved in, IEA
- MEPE (matrix extracellular phosphoglycoprotein): involved in, IBA; IEA
- FAM20C (FAM20C golgi associated secretory pathway kinase): involved in, IEA
- FAM20A (FAM20A golgi associated secretory pathway pseudokinase): involved in, IEA

Further genes annotated to more specific terms (27):
- ALPL (alkaline phosphatase, biomineralization associated)
- AMELX (amelogenin X-linked)
- AMELY (amelogenin Y-linked)
- ANKH (ANKH inorganic pyrophosphate transport regulator)
- ASPN (asporin)
- ATF4 (activating transcription factor 4)
- CCDC154 (coiled-coil domain containing 154)
- CER1 (cerberus 1, DAN family BMP antagonist)
- CLEC3B (C-type lectin domain family 3 member B)
- COL1A1 (collagen type I alpha 1 chain)
- CYP27B1 (cytochrome P450 family 27 subfamily B member 1)
- ENPP1 (ectonucleotide pyrophosphatase/phosphodiesterase 1)
- IBSP (integrin binding sialoprotein)
- IFITM5 (interferon induced transmembrane protein 5)
- IGF1 (insulin like growth factor 1)
- LGR4 (leucine rich repeat containing G protein-coupled receptor 4)
- MMP13 (matrix metallopeptidase 13)
- OC90 (otoconin 90)
- OTOL1 (otolin 1)
- OTOP1 (otopetrin 1)
- PHOSPHO1 (phosphoethanolamine/phosphocholine phosphatase 1)
- PRICKLE1 (prickle planar cell polarity protein 1)
- PTH (parathyroid hormone)
- PTHLH (parathyroid hormone like hormone)
- SBDS (SBDS ribosome maturation factor)
- SPP1 (secreted phosphoprotein 1)
- TSPEAR (thrombospondin type laminin G domain and EAR repeats)
